Organism: Homo sapiens
Source: Harmonizome dataset CTD Gene-Disease Associations
Set type: disease
Association: gene-disease associations by manual literature curation
Measurement: association by literature curation

Genes (120):
MMP2, ANKRD11, CYP2R1, KCNMA1, CTC1, CYP27A1, IGF1, LRP2, GC, ESR1, DHCR7, TNFSF11, TGFB2, VDR, PTH, TGFB1, PRLR, BGLAP, CDKN1B, SPARC, ABCB1, EPHX2, CYP3A4, FOS, CCL2,
BCL2L11, BCL2, ME1, CRIM1, TNF, UGT1A1, JUN, MAPK8, CCND1, COL1A2, IL6, NFKB1, ABCC4, IGFBP3, GSTM2, NR3C1, CDC6, ST13, RPA2, ABCC2, RB1, INHBA, BAD, ABCC3, VIM,
CEBPB, ALB, ADIPOQ, FBXL3, RELA, TNFSF10, LPL, GLUL, S100A8, AR, MET, ELF2, DDIT3, INSIG2, ITGA2, COL11A1, SERPINE2, NUCLEOLIN, SRXN1, VEGFA, HMOX1, CYP3A5, ACHE, BLVRB, BDNF,
CCND2, ACTA1, MCM7, ABCC1, E2F1, GAB2, CBLL1, IGFBP1, HMGCS1, BMP7, SLC12A2, IGF1R, ACIN1, TIMP2, FABP4, CXCL2, MCC, S100A10, ASS1, HSP90AA1, BCL2L1, PFDN5, TAT, TUBA1A, HAL,
CDKN1A, DNAJC9, HSPD1, CYP2E1, NR3C2, RET, COL1A1, PRKCA, PTGS2, VLDLR, CCNG2, GSTM1, CYP24A1, UCK2, AKR7A3, POLE, CPD, SULT1A1, TSC22D3, GCLC

Gene set: Bone Diseases, Metabolic
Link: http://ctdbase.org/detail.go?type=disease&acc=MESH:D001851
